Organism: Macaca mulatta
Source: Gene Ontology annotations
Aspect: molecular function
Evidence codes: IBA biological aspect of ancestor; IEA electronic annotation

Genes annotated directly (2):
- CCKAR: enables, IBA; IEA
- CCKBR: enables, IBA; IEA

GO term: cholecystokinin receptor activity
Combining with cholecystokinin and transmitting the signal across the membrane by activating an associated G-protein to initiate a change in cell activity. Cholecystokinin can act as a neuropeptide or as a gastrointestinal hormone.
Identifier: GO:0004951
Synonyms: CCK receptor activity
Parent terms: is a G protein-coupled peptide receptor activity
